Organism: Homo sapiens
Source: KEA3, ARCHS4.coexp library
Content: genes co-expressed with the kinase across public RNA-seq samples

Co-expressed genes (300):
CAD, PRRC2C, USP7, MED13, KIFC1, CD2AP, HDGF, EP400, TAF4, CAPRIN1, SPEN, BLTP2, PDCD11, SEC16A, SMG1P3, ASXL2, SMG5, EIF3B, LIMD1, SRSF1, HEATR1, PABPC1, RBM15, KDM3B, CKAP5,
NUFIP2, ICE1, TCF20, RAD23B, DDX42, EP300, IQGAP1, HYOU1, PIP5K1A, PRKDC, PPP6R1, GRB7, TRIO, WNK1, PES1, ANKRD52, ACLY, SMC4, GATAD2A, NSD1, FAM120A, BIRC6, UBR4, IPO7, SETD5,
BAG6, CANX, NCOA6, HNRNPA3, MDC1, USP24, LARP1, NOP9, SYMPK, HERC2, ATXN1L, ATP11B, PRPF8, UBN1, AHCTF1, LMNB2, CDC25A, DNMT1, SLC7A1, HASPIN, NACC1, ESPL1, PTBP3, ANP32A, EEF2,
UTP20, FOXM1, VARS1, ECPAS, GTF3C4, RAVER1, PATL1, FBRS, TAF15, TASOR2, SMC1A, AFF1, ZNF609, URB1, CAPN15, HDLBP, RRP1B, TRRAP, KHSRP, DDI2, NR2C2, UTRN, YBX1, LRRC59, DHX9,
SF3B2, CHD8, SRRT, CNOT3, CCDC6, HUWE1, POLR2A, RCC2, DDX17, ANKHD1-EIF4EBP3, NFAT5, TAF1, ATXN2L, NUP205, MED13L, QSOX2, UGGT1, KPNB1, BAZ1B, ATAD2, SFPQ, LRPPRC, POM121, MDN1, DNM2,
SMG1P1, ESYT2, STK35, PHF12, AGO2, CPSF7, NUP188, CLUH, NCOR2, CNOT1, UBR5, PSME4, HNRNPAB, MYBBP1A, ELK4, DHX37, SF1, RREB1, INCENP, BAZ2A, MTOR, MARK2, TAOK1, STRN, SMCR8,
DDB1, NPLOC4, ALMS1, ASXL1, NSUN2, KMT2D, SEPTIN9, TENT4A, MTA2, ZNF646, NUP153, NUMA1, PABPC4, CDC6, MLLT6, KMT2A, PHRF1, TTLL12, POLR1A, U2AF2, UBTF, VPS13D, USP34, TRIM28, PPRC1,
ARHGAP11A, PSMD3, HNRNPUL1, PANK3, UBE3C, PBX2, WDR26, LASP1, HIRA, DIDO1, PURB, DAZAP1, LENG8, TICRR, KMT2C, SETD1B, ILF3, INTS1, SETD1A, AFF4, TNPO1, RPL19, DIAPH1, NCAPD2, SRCAP,
SYNCRIP, CARM1, PCNX3, SCAF8, NOP14, ANKRD17, SUPT6H, PRRC2A, ADAR, BCOR, KDM2A, GATAD2B, GLYR1, PDS5A, SND1, NUP98, ARHGAP35, TOP1, TET3, POLE, WASH5P, GTF3C1, NCAPD3, SF3B3, BRD2,
XPO1, MACF1, DDX21, SRRM2, CHERP, ITPR3, SERBP1, YLPM1, LRBA, GSPT1, PIEZO1, EIF4B, MLEC, ABCC1, NSD2, CREBBP, ACACA, ZDHHC5, SF3A1, ERBB2, CHAF1A, ARID1A, SNRNP200, HNRNPL, CLTC,
EIF4G1, UPF1, DDX11, TCOF1, UBAP2L, EIF3A, AMER1, MAML1, MED1, TOPBP1, ZFP91, TPR, ARFGEF2, KDM5C, RNF169, NUP210, ZNF217, RPTOR, SMG1, UBQLN1, PRRC2B, CHD4, AMBRA1, MYH9, GANAB,
HNRNPU, PLAGL2, RBM12, TRIP12, HCFC1, PRR12, LMNB1, SMARCC1, SP1, ANKRD11, ACIN1, RANBP2, POM121C, SSRP1, TFDP1, TAF5L, RCC1, FUS, KMT2B, SMG7, ANAPC1, GTF2I, IGF2R, UBP1, GCN1

Kinase: CDK12 (cyclin dependent kinase 12)
